Organism: Homo sapiens
Source: miEAA, GO Annotations indirect mature

microRNAs (25):
hsa-miR-1285-3p, hsa-miR-196a-3p, hsa-miR-3187-5p, hsa-miR-340-3p, hsa-miR-4684-5p, hsa-miR-4793-3p, hsa-miR-4797-5p, hsa-miR-508-5p, hsa-miR-5186, hsa-miR-5189-5p, hsa-miR-548c-3p, hsa-miR-5586-3p, hsa-miR-612, hsa-miR-616-3p, hsa-miR-6512-3p, hsa-miR-661, hsa-miR-6720-5p, hsa-miR-6771-3p, hsa-miR-6827-3p, hsa-miR-6849-3p, hsa-miR-6860, hsa-miR-759, hsa-miR-766-3p, hsa-miR-7703, hsa-miR-939-3p

microRNA set: organophosphate catabolic process (GO:0046434)
